Transcription factor: E2F2 (E2F transcription factor 2)
Species: Homo sapiens
Database: ChEA3 tissue library, brain
Content: genes co-expressed with the factor in samples of this tissue

Co-expressed genes (300):
AP006294.2, TMCC1P1, RUMY3, FAM133CP, RP11-1037D22.1, RP11-735A19.3, HMGB1P23, RPA2P2, PCNA, CDK5RAP3, SNRNP200, PHKG2, NASP, HMGN2, CEPT1, SYNCRIP, UHRF1, CTD-3035D6.1, RP11-674E16.1, CEP44, H2AZ1, ALOX12P1, GINS2, HELLS, WDR76,
CDCA7L, FAM222B, BLM, CDCA7, MCM3, ORC6, UBE2N, NRF1, RPL31P52, BCAP31, CLSPN, RPA1, SLC25A1P5, RRM1, BRIP1, BSND, EZH2, FAM111B, SRSF7, UBE2T, RP5-905H7.10, SRSF10, RAD51AP1, SLC34A2, KCNA7,
CENPU, SLC5A1, HMGB1, CDC45, DCLRE1C, STK33P1, FANCI, SRSF3, RRM2, TMEM236, ATAD2, CHD7, BRCA2, MCM4, MCM7, ILF2, GINS3, CNOT9, HAT1, RP11-529J17.3, TP53, CEP152, GINS1, CASP14, FANCD2,
MED21, CENPN, ESCO2, MCM10, NCMAP, EXOSC8, HMGB2, PCLAF, GMNN, CENPK, ANKRD10, NDC80, DHFR, POLE2, ZGRF1, EXO1, CTCFL, RNF223, MTCO3P11, GALR1, RBL1, BARD1, BAZ1A, DTL, PRIM1,
CHEK1, RP11-268I9.1, GTF2IP5, LBHD1, TUBA1B, VN1R2, PSMB6, RMI1, MLLT10, GLI3, SLC22A25, ZWINT, CKS1B, NCAPD3, ARHGEF39, TCF23, CTD-2116N17.1, CCDC77, RFC3, NOTO, EFCAB3, SMC2, RPA2, CASP2, MMS22L,
SARNP, PDE6A, GEN1, NME1, RAN, CHEK2, SMC3, MASTL, AMD1P4, NUDT19, MS4A10, MAD2L1, CHAF1A, CHAF1B, LRRC37BP1, SPC24, PAICS, FEN1, HNRNPR, CRX, BEND3, AC022182.2, POLQ, CTC-359D24.3, HCAR1,
GLYATL1P2, RP11-307A17.2, RPL7AP6, PLA2G4D, BEST3, IKZF3, HNRNPF, SYNPO2L, SACK1F, ZNF286A, RDH16, TERB2, GJC1, LHX2, HAUS1, NPIPA5, TMSB15A, SUPT16H, SNRPG, MYO3A, TOMM5, CKS2, ASB18, BANF1, YWHAQP5,
SFXN2, UBE2L6, TNRC18P3, MELK, EIF1AD, CYP27C1, ATP6V0A2, GGT6, IMPDH2, TMEM170A, ADH4, ACTG1P9, MRPS17P1, TMEM97, CHP2, NUP160, NIBAN3, PCDHB1, ADAM3A, HIP1, ACRBP, POLR2D, MPPED2, MTPAP, CDIN1,
CCNE2, TTI1, SLC25A45, SYNE2, IL12RB1, TMEM105, HMGB3P3, ARID2, PRIM2, CENPM, LRRC74B, TGIF2, RHBG, NCF1, SUMO1, CABLES2, LBR, TECRL, CDC6, USP3, FAM111A, DNAJC9, C1orf167, KIR3DX1, THRAP3,
ZNF43, CCT5, SOX4, NECTIN4, NUP107, CCDC38, TADA1, RP11-108A14.2, RPL7P32, CTD-2206N4.4, NAB2, SACK1D, MSH6, LSM12, SMC4, BRCA1, AC144530.1, NUSAP1, SUV39H2, TMEM154, CRB1, CENPO, EXOSC9, CLN6, ANKLE1,
SNRPGP10, DEK, LILRA2, IYD, ZNF716, GLYATL1, ZNF714, PLIN2, SLX4IP, FANCA, KLRK1, VRK1, CASP8AP2, ZNF695, ITK, IARS2P1, ACER1, SRSF6, INSL4, AKR1A1, SKA1, CENPV, ERVMER34-1, MTCO3P8, RP11-820K3.3,
DEPDC5, MCM8, DTYMK, ZNF738, RP11-44F14.1, LGSN, C5AR1, P2RX4, QTRT2, PSMB4, CTC-498M16.3, SRSF2, ZNF286B, DENND2C, CACYBP, KIF23, RNASEH2A, ACAT2, SLC30A2, IFNW1, ZNF793, MKI67, TMEM209, RBBP8, DBI
